Organism: Homo sapiens
Source: TFLink, small- and large-scale evidence

Targets (3):
CCND1, CDKN1A, CTNNB1

Transcription factor: NELFCD (negative elongation factor complex member C/D)
